Organism: Nakaseomyces glabratus CBS 138
Source: Gene Ontology annotations
Aspect: biological process
Evidence codes: IEA electronic annotation

Genes annotated directly (1):
- CAGL0K05445g: acts upstream of or within, IEA

Further genes annotated to more specific terms (14):
- CAGL0H03553g
- CAGL0H06281g
- CAGL0K11440g
- CAGL0J01507g
- KAR3 (Kar3p)
- CAGL0C02783g
- PPH21 (serine/threonine-protein phosphatase)
- CAGL0E05720g
- CAGL0I08899g
- CAGL0J11638g
- CAGL0F01397g
- CAGL0D02684g
- CAGL0L04290g
- CAGL0M07898g

GO term: meiotic chromosome segregation
The process in which genetic material, in the form of chromosomes, is organized into specific structures and then physically separated and apportioned to two or more sets during M phase of the meiotic cell cycle.
Identifier: GO:0045132
Parent terms: is a nuclear chromosome segregation; is a meiotic cell cycle process; part of meiotic nuclear division
Child terms with annotated genes: meiotic chromosome movement towards spindle pole (4); homologous chromosome segregation (11); meiotic sister chromatid segregation (1); meiotic metaphase chromosome alignment (5); meiotic spindle assembly (1)
